Organism: Caenorhabditis elegans
Source: Gene Ontology annotations
Aspect: biological process
Evidence codes: IMP mutant phenotype

Genes annotated directly (1):
- cni-1 (Protein cornichon homolog 1): involved in, IMP PMID:24094107

Further genes annotated to more specific terms (160):
act-5, aff-1, ags-3, avr-14, avr-15, bro-1, cat-2, cav-1, cav-2, cccp-1, cfap-20, clk-1, cln-3.1, cln-3.2, cup-4, cyp-33E2, daf-1, daf-12, daf-2, daf-25, daf-3, daf-4, daf-7, dat-1, dbt-1,
deg-3, dgk-1, dmd-3, dmsr-1, dop-2, dop-3, dyc-1, eat-16, eat-17, eat-2, eat-4, ebax-1, egl-10, egl-19, egl-21, egl-3, egl-4, egl-6, egl-8, eipr-1, eol-1, eral-1, flp-1, flp-10, flp-12,
flp-13, flp-16, flp-17, flp-20, flp-3, flp-8, gar-3, gcy-12, gex-2, gex-3, goa-1, gon-14, gpb-1, gpb-2, grk-2, hid-1, hlb-1, hlh-3, hlh-6, inx-3, irk-1, itr-1, kcnl-2, kin-18, lap-1,
lev-1, lin-44, lnp-1, lov-1, lury-1, mab-23, mag-1, mec-10, mec-12, mec-14, mec-15, mec-2, mec-4, mec-6, mec-7, mec-9, mig-32, mlc-2, mtm-3, ncr-1, nfi-1, nhx-2, nlp-1, nlp-14, nlp-7,
nlr-1, nmad-1, npr-22, nsun-1, nsun-5, nsy-1, pam-1, pde-2, phb-1, phb-2, pkd-2, rab-3, rab-6.2, ric-19, ric-8, rig-6, rnt-1, rund-1, sam-4, scpl-1, sek-1, sem-2, ser-5, snb-1, snet-1,
snt-1, spr-2, stn-1, svh-1, swsn-1, T12E12.6, T16G12.1, toca-1, toca-2, tsp-12, tsp-14, uev-1, unc-10, unc-103, unc-104, unc-119, unc-13, unc-17, unc-29, unc-31, unc-38, unc-63, unc-7, usp-46, vps-50,
vps-51, vps-52, vps-53, wdr-20, wdr-48, wsp-1, wve-1, Y67D8C.9, zipt-7.1, zmp-2

GO term: regulation of behavior
Any process that modulates the frequency, rate or extent of behavior, the internally coordinated responses (actions or inactions) of whole living organisms (individuals or groups) to internal or external stimuli.
Identifier: GO:0050795
Synonyms: regulation of behaviour
Parent terms: is a regulation of multicellular organismal process
Regulates: regulates behavior
Child terms with annotated genes: regulation of circadian sleep/wake cycle (2); regulation of egg-laying behavior (72); positive regulation of behavior (71); negative regulation of behavior (23); regulation of feeding behavior (59); regulation of locomotion involved in locomotory behavior (30); regulation of olfactory learning (2); regulation of male mating behavior (16); regulation of mechanosensory behavior (9)
